microRNA set: protein transport along microtubule
Species: Homo sapiens
Database: miEAA, miRPathDB GO Biological process mature

microRNAs (1):
hsa-miR-517c-3p
